PMC9067149-MOL2-16-1891-s001.xlsx-3031 down-SYMBOL
Homo sapiens, Enrichr library Rummagene signatures

Study: PMC9067149
Set type: gene sets mined from supplementary tables of open-access papers
Resource: https://rummagene.com/

Labelled down (152):
MAN1A1, MEST, ADAMTS9, DNMBP, SASH1, CALB1, SEMA3A, MX1, FBXO32, NOG, NXPH1, LONRF2, FUT9, KIT, TM4SF1, VIPR1, EYA4, PLEKHS1, CACNA1A, EDA2R, INKA2, HIVEP3, PDP1, ADGRL3, CA12,
SOX21, PDE9A, MAB21L2, PDE1C, NRCAM, DCC, COL14A1, FABP7, MX2, LPL, LYNX1-SLURP2, KCNH7, LRRC1, ARSJ, CDKL5, HS3ST5, MAP3K5, MGAT5, GSAP, ARHGAP26, CSRP2, CRHBP, EPHA2, ARHGAP18, ITPKB,
MYL1, KCNJ2, RNF182, PTX3, GPM6B, RGL1, PLEKHA2, DIRAS2, CDH5, TOX3, JADE2, LGALSL, LSS, MAP2K6, CXADR, GRIK2, SAMHD1, PM20D2, STON2, FEZF1, MYO5C, PPFIA2, LRIG1, PLPPR4, ARHGAP29,
RAB38, PLAAT3, USP53, SEMA6A, EPN2, GMPR, GABRA2, TENM2, PLS1, PLK2, KRT18, CELF2, CPT1A, DIO2, FUCA1, VCAM1, NRXN3, CD9, SPRY1, LYNX1, PPL, CRIM1, KITLG, SOX3, SGSH,
SPRY4, LIMD1, HSPA4L, GABBR2, FOXG1, PREX1, RAPGEF5, SOX2, PTCHD1, TBC1D8, HLA-DRA, CGNL1, SLC38A4, KAT2B, PTGER4, PPARGC1A, DKK1, FREM2, DOCK4, GPR37, PAPPA, SYNE3, VAT1L, KCTD9, CMTM8,
SCG2, SMAD3, ENTPD3, TMEM171, GCH1, CKB, MINDY1, PSTPIP2, MANSC1, PEG10, PPP1R9A, GSTT1, ITPRID2, SLAIN1, MYOF, TCN2, NT5DC3, TMEM71, CTXND1, MFSD6, PTPRZ1, TMEFF2, INPP5F, EPAS1, MAP2,
DENND2A, EXOC6
